Transcription factor: MSA2 (Msa2p)
Species: Saccharomyces cerevisiae
Database: TFLink, small-scale evidence

Targets (1):
- FLO11 (Flo11p): fluorescence microscopy [Yeastract]; PMID 24732795, 24170807
